tRNA stabilization
Drosophila melanogaster, Gene Ontology annotations

Prevention of degradation of tRNA molecules.

Identifier: GO:0036416
Parent terms: is a regulation of tRNA stability; is a RNA stabilization; is a negative regulation of tRNA catabolic process
Aspect: biological process
Evidence codes: IMP mutant phenotype

Genes annotated directly (2):
- MTPAP (mitochondrial poly(A) polymerase): involved in, IMP PMID:27176048
- Mt2 (Methyltransferase 2): involved in, IMP PMID:20679393
